Organism: Homo sapiens
Source: Enrichr library Reactome 2022
Set type: genes taking part in a curated pathway
Resource: https://reactome.org/download-data

Genes (11):
LHB, HSD17B12, HSD17B3, HSD3B1, CYP17A1, SRD5A2, CHGA, HSD3B2, SRD5A1, POMC, SRD5A3

Set: Androgen Biosynthesis R-HSA-193048
